Organism: Arabidopsis thaliana
Source: miEAA, miRBase Seed family mature

microRNAs (1):
ath-miR5022

microRNA set: UCAUGGG
